Structure: rhombomere 3
Species: Danio rerio
Database: Alliance of Genome Resources curated wild-type expression
Description: Hindbrain segment or neuromere posterior to rhombomere 2.
Identifier: ZFA:0000948
Synonyms: r3
Parent terms: is a rhombomere
Child terms with annotated genes: floor plate rhombomere 3 (5); roof plate rhombomere 3 (1); lower rhombic lip (2)
Aspect: zebrafish anatomy

Genes expressed here (107):
- lzic (leucine zipper and CTNNBIP1 domain containing): (Pharyngula:Prim-5, RNA in situ) PMID:15932753
- elavl3 (ELAV like RNA binding protein 3): (Pharyngula:Prim-5, RNA in situ) PMID:15970334
- ascl1a (achaete-scute family bHLH transcription factor 1a): (Segmentation:14-19 somites, RNA in situ) PMID:9007241
- wnt8b (wingless-type MMTV integration site family, member 8b): (Segmentation:26+ somites, RNA in situ) PMID:17522161; (Segmentation:14-19 somites, RNA in situ) PMID:7600994; 2 more
- nck2a (NCK adaptor protein 2a): (Segmentation:10-13 somites, RNA in situ) PMID:21787765
- dab1a (DAB adaptor protein 1a): (Pharyngula:Prim-5, RNA in situ) PMID:22364494
- olig3 (oligodendrocyte transcription factor 3): (Segmentation:10-13 somites, RNA in situ) PMID:19425111
- hoxc6a (homeobox C6a): (Segmentation:20-25 somites, RNA in situ) PMID:21787766
- nlgn4xb (neuroligin 4 X-linked b): (Pharyngula:Prim-5, RNA in situ) PMID:20063411
- hoxb2a (homeobox B2a): (Pharyngula:Prim-15, RNA in situ) PMID:18469222; (Segmentation:20-25 somites, RNA in situ) PMID:9425135; 6 more
- gsx1 (GS homeobox 1): (Segmentation:10-13 somites, RNA in situ) PMID:15533825
- ascl1b (achaete-scute family bHLH transcription factor 1b): (Segmentation:20-25 somites, RNA in situ) PMID:7813774
- meis2a (Meis homeobox 2a): (Segmentation:10-13 somites, RNA in situ) PMID:11684652
- id2a (inhibitor of DNA binding 2a): (Segmentation:14-19 somites, RNA in situ) PMID:16252281
- hapln1a (hyaluronan and proteoglycan link protein 1a): (Segmentation:14-19 somites, RNA in situ) PMID:19267601
- gbx1 (gastrulation brain homeobox 1): (Segmentation:14-19 somites, RNA in situ) PMID:29289755; (Segmentation:20-25 somites, RNA in situ) PMID:29289755; 4 more
- hes4 (hes family bHLH transcription factor 4): (Segmentation:20-25 somites, RNA in situ) PMID:39628452
- ptf1a (pancreas associated transcription factor 1a): (Segmentation:14-19 somites, RNA in situ) PMID:32012186; (Segmentation:20-25 somites, RNA in situ) PMID:32012186
- enc1 (ectodermal-neural cortex 1): (Segmentation:10-13 somites, RNA in situ) PMID:23843192; (Segmentation:14-19 somites, RNA in situ) PMID:23843192
- prdm13 (PR domain containing 13): (Pharyngula:Prim-5, RNA in situ) PMID:35390279
- nlgn3a (neuroligin 3a): (Pharyngula:Prim-5, RNA in situ) PMID:20063411
- drd2l (dopamine receptor D2 like): (Pharyngula:Prim-5, RNA in situ) PMID:15188433
- ptmaa (prothymosin alpha a): (Segmentation:20-25 somites, RNA in situ) PMID:18351673
- gap43 (growth associated protein 43): (Pharyngula:Prim-5, RNA in situ) PMID:9012518
- jag1a (jagged canonical Notch ligand 1a): (Hatching:Long-pec, RNA in situ) PMID:15830385
- foxb1a (forkhead box B1a): (Segmentation:14-19 somites, RNA in situ) PMID:9012518; (Segmentation:26+ somites, RNA in situ) PMID:29496480
- esrrb (estrogen related receptor beta): (Pharyngula:Prim-25, RNA in situ) PMID:15876195; (Pharyngula:Prim-5, RNA in situ) PMID:15876195
- wwtr1 (WW domain containing transcription regulator 1): (Segmentation:14-19 somites, immunohistochemistry) PMID:31502954
- dacha (dachshund a): (Pharyngula:Prim-5, RNA in situ) PMID:11850192
- rock2b (rho-associated, coiled-coil containing protein kinase 2b): (Pharyngula:Prim-25, RNA in situ); (Pharyngula:Prim-15, RNA in situ)
- meis1b (Meis homeobox 1 b): (Segmentation:10-13 somites, RNA in situ) PMID:11684652; (Segmentation:20-25 somites, RNA in situ) PMID:11684652
- btbd6a (BTB domain containing 6a): (Segmentation:14-19 somites, RNA in situ) PMID:20080956
- etv4 (ETS variant transcription factor 4): (Segmentation:10-13 somites, RNA in situ) PMID:9671318
- pou3f2a (POU class 3 homeobox 2a): (Pharyngula:Prim-5, RNA in situ) PMID:26833329
- dbx1a (developing brain homeobox 1a): (Segmentation:10-13 somites, RNA in situ) PMID:7907015
- crhb (corticotropin releasing hormone b): (Hatching:Long-pec, RNA in situ) PMID:17912740; (Hatching:Long-pec, RNA in situ) PMID:20533356; 1 more
- wnt1 (wingless-type MMTV integration site family, member 1): (Segmentation:14-19 somites, RNA in situ) PMID:17137573
- wu:fc51e09 (wu:fc51e09): (Segmentation:10-13 somites, RNA in situ) PMID:21787765
- sema3fb (sema domain, immunoglobulin domain (Ig), short basic domain, secreted, (semaphorin) 3Fb): (Segmentation:10-13 somites, RNA in situ) PMID:29945667
- tox3 (TOX high mobility group box family member 3): (Segmentation:10-13 somites, RNA in situ) PMID:21787765; (Segmentation:10-13 somites, RNA in situ) PMID:29945667
- ptprna (protein tyrosine phosphatase receptor type Na): (Segmentation:14-19 somites, RNA in situ) PMID:11206415
- sb:cb11 (sb:cb11): (Segmentation:14-19 somites, RNA in situ)
- nlgn3b (neuroligin 3b): (Pharyngula:Prim-5, RNA in situ) PMID:20063411
- sb:cb81 (sb:cb81): (Segmentation:14-19 somites, RNA in situ)
- tfap2a (transcription factor AP-2 alpha): (Pharyngula:Prim-5, RNA in situ) PMID:15944192
- otpb (orthopedia homeobox b): (Segmentation:10-13 somites, RNA in situ) PMID:17074092; (Segmentation:20-25 somites, RNA in situ) PMID:17074092
- ca8 (carbonic anhydrase 8 (inactive)): (Segmentation:10-13 somites, RNA in situ) PMID:30862666
- ryr2a (ryanodine receptor 2a (cardiac)): (Hatching:Long-pec, RNA in situ) PMID:22168922
- myo10 (myosin X): (Segmentation:14-19 somites, RNA in situ) PMID:18078791
- epha7 (eph receptor A7): (Segmentation:10-13 somites, RNA in situ) PMID:8806819; (Pharyngula:Prim-5, RNA in situ) PMID:8806819; 1 more
- cyp26b1 (cytochrome P450 family 26 subfamily B member 1): (Pharyngula:Prim-25, RNA in situ) PMID:17616924; (Pharyngula:Prim-5, RNA in situ) PMID:21205785; 7 more
- reln (reelin): (Pharyngula:Prim-5, RNA in situ) PMID:22364494
- nr2f2 (nuclear receptor subfamily 2, group F, member 2): (Segmentation:10-13 somites, RNA in situ) PMID:22836912
- vldlr (very low density lipoprotein receptor): (Pharyngula:Prim-5, RNA in situ) PMID:22364494
- nlgn2b (neuroligin 2b): (Pharyngula:Prim-5, RNA in situ) PMID:20063411
- tead3a (TEA domain family member 3 a): (Segmentation:10-13 somites, RNA in situ) PMID:17916448; (Segmentation:14-19 somites, RNA in situ) PMID:17916448; 1 more
- appb (amyloid beta precursor protein b): (Pharyngula:Prim-5, RNA in situ) PMID:26994945; (Segmentation:20-25 somites, RNA in situ) PMID:26994945; 2 more
- dact3b (dishevelled binding antagonist of beta catenin 3b): (Pharyngula:Prim-5, RNA in situ) PMID:25266145; (Pharyngula:Prim-25, RNA in situ) PMID:25266145; 1 more
- ptprn2 (protein tyrosine phosphatase receptor type N2): (Segmentation:14-19 somites, RNA in situ) PMID:11206415
- irx4a (iroquois homeobox 4a): (Segmentation:20-25 somites, RNA in situ) PMID:16217788
- sulf2a (sulfatase 2a): (Segmentation:14-19 somites, RNA in situ) PMID:20981828
- her8a (hairy-related 8a): (Segmentation:10-13 somites, RNA in situ) PMID:21586122
- sb:cb190 (sb:cb190): (Segmentation:14-19 somites, RNA in situ)
- sema3d (sema domain, immunoglobulin domain (Ig), short basic domain, secreted, (semaphorin) 3D): (Segmentation:14-19 somites, RNA in situ) PMID:9915572; (Segmentation:10-13 somites, RNA in situ) PMID:16971468; 2 more
- egr2a (early growth response 2a): (Segmentation:14-19 somites, RNA in situ) PMID:12175499; (Segmentation:14-19 somites, RNA in situ) PMID:31273051; 4 more
- ywhag1 (3-monooxygenase/tryptophan 5-monooxygenase activation protein, gamma polypeptide 1): (Pharyngula:Prim-25, RNA in situ); (Pharyngula:Prim-15, RNA in situ)
- plce1 (phospholipase C, epsilon 1): (Pharyngula:Prim-5, RNA in situ) PMID:19332147
- en2b (engrailed homeobox 2b): (Pharyngula:Prim-15, RNA in situ) PMID:1363539
- tenm3 (teneurin transmembrane protein 3): (Segmentation:20-25 somites, RNA in situ) PMID:10495292; (Segmentation:10-13 somites, RNA in situ) PMID:10495292
- prune2 (prune homolog 2 with BCH domain): (Pharyngula:Prim-5, RNA in situ) PMID:28300657
- rfng (RFNG O-fucosylpeptide 3-beta-N-acetylglucosaminyltransferase): (Segmentation:20-25 somites, RNA in situ) PMID:39628452; (Segmentation:20-25 somites, RNA in situ) PMID:31502954
- pou4f2 (POU class 4 homeobox 2): (Segmentation:20-25 somites, RNA in situ) PMID:17651720
- epha4a (eph receptor A4a): (Segmentation:10-13 somites, RNA in situ) PMID:18041921; (Segmentation:10-13 somites, RNA in situ) PMID:21787765; 24 more
- nr2f1b (nuclear receptor subfamily 2, group F, member 1b): (Pharyngula:Prim-5, RNA in situ) PMID:22836912; (Segmentation:14-19 somites, RNA in situ) PMID:22836912
- irx3b (iroquois homeobox 3b): (Segmentation:14-19 somites, RNA in situ) PMID:16217788
- nlgn2a (neuroligin 2a): (Pharyngula:Prim-5, RNA in situ) PMID:20063411
- hoxa2b (homeobox A2b): (Segmentation:20-25 somites, RNA in situ) PMID:9425135; (Pharyngula:Prim-15, RNA in situ) PMID:16871626; 12 more
- esrrga (estrogen related receptor gamma a): (Segmentation:20-25 somites, RNA in situ) PMID:15876195; (Pharyngula:Prim-25, RNA in situ) PMID:15876195; 1 more
- egfl6 (EGF like domain multiple 6): (Segmentation:26+ somites, RNA in situ); (Segmentation:20-25 somites, RNA in situ); 2 more
- ackr3b (atypical chemokine receptor 3b): (Segmentation:10-13 somites, RNA in situ) PMID:23382464
- ckbb (creatine kinase, brain b): (Segmentation:10-13 somites, RNA in situ) PMID:11731259; (Segmentation:14-19 somites, RNA in situ) PMID:11731259
- nab1a (NGFI-A binding protein 1a (EGR1 binding protein 1)): (Segmentation:10-13 somites, RNA in situ) PMID:21787765
- isl1a (ISL LIM homeobox 1a): (Segmentation:20-25 somites, RNA in situ) PMID:11493564
- aldocb (aldolase, fructose-bisphosphate C, b): (Pharyngula:Prim-5, RNA in situ)
- tfap2b (transcription factor AP-2 beta): (Pharyngula:Prim-5, RNA in situ) PMID:15944192
- lrp8 (low density lipoprotein receptor-related protein 8, apolipoprotein e receptor): (Pharyngula:Prim-5, RNA in situ) PMID:22364494
- egr2b (early growth response 2b): (Pharyngula:Prim-5, RNA in situ) PMID:41837557; (Pharyngula:Prim-5, RNA in situ) PMID:19279291; 228 more
- smad1 (SMAD family member 1): (Pharyngula:Prim-25, RNA in situ) PMID:10590480; (Segmentation:14-19 somites, RNA in situ) PMID:10590480
- drd1b (dopamine receptor D1b): (Larval:Day 5, RNA in situ) PMID:17393486
- pax6a (paired box 6a): (Pharyngula:Prim-5, immunohistochemistry) PMID:8575301
- sox9b (SRY-box transcription factor 9b): (Pharyngula:Prim-5, RNA in situ) PMID:15689370
- pou3f1 (POU class 3 homeobox 1): (Segmentation:10-13 somites, RNA in situ) PMID:8674416; (Pharyngula:Prim-15, RNA in situ) PMID:8674416; 1 more
- zwi (zwilling): (Segmentation:10-13 somites, RNA in situ) PMID:21787765
- ncam1b (neural cell adhesion molecule 1b): (Segmentation:20-25 somites, RNA in situ) PMID:11461158
- mpz (myelin protein zero): (Segmentation:14-19 somites, RNA in situ) PMID:29945667
- nr2f1a (nuclear receptor subfamily 2, group F, member 1a): (Segmentation:14-19 somites, RNA in situ) PMID:22836912
- btg2 (BTG anti-proliferation factor 2): (Segmentation:20-25 somites, RNA in situ); (Segmentation:14-19 somites, RNA in situ); 2 more
- ptp4a1 (protein tyrosine phosphatase 4A1): (Pharyngula:Prim-5, RNA in situ) PMID:23641863
- ucn1 (urocortin 1): (Pharyngula:Prim-25, RNA in situ) PMID:20533356; (Pharyngula:Prim-15, RNA in situ) PMID:20533356; 2 more
- cahz (carbonic anhydrase): (Segmentation:14-19 somites, RNA in situ)
- pax2a (paired box 2a): (Pharyngula:Prim-5, RNA in situ) PMID:9007241
- ptpro (protein tyrosine phosphatase receptor type O): (Segmentation:26+ somites, RNA in situ) PMID:23361036; (Segmentation:14-19 somites, RNA in situ) PMID:23361036
- cygb1 (cytoglobin 1): (Segmentation:20-25 somites, RNA in situ); (Pharyngula:Prim-5, RNA in situ)
- ackr3a (atypical chemokine receptor 3a): (Segmentation:14-19 somites, RNA in situ) PMID:31156639; (Pharyngula:Prim-5, RNA in situ) PMID:31156639; 1 more
- irx4b (iroquois homeobox 4b): (Pharyngula:Prim-5, RNA in situ) PMID:16217788; (Segmentation:20-25 somites, RNA in situ) PMID:16217788
- nipblb (NIPBL cohesin loading factor b): (Pharyngula:Prim-5, RNA in situ) PMID:24136230
- egr1 (early growth response 1): (Segmentation:20-25 somites, RNA in situ); (Segmentation:14-19 somites, RNA in situ)

Further genes annotated to more specific terms (7):
atoh1a fgf8a nr4a2b rap1b rfx2 sb:cb101 sost
